Organism: Mus musculus (genes given as human orthologs)
Source: Harmonizome dataset MPO Gene-Phenotype Associations
Set type: phenotype
Association: gene-phenotype associations from phenotyping studies of knockout mice
Measurement: association by various assays depending on phenotype

Genes (8):
- ADA (adenosine deaminase)
- ATP7A (ATPase copper transporting alpha)
- BMAL1 (basic helix-loop-helix ARNT like 1)
- HMGA2 (high mobility group AT-hook 2)
- OTC (ornithine transcarbamylase)
- SERPINC1 (serpin family C member 1)
- STAM (signal transducing adaptor molecule)
- USP14 (ubiquitin specific peptidase 14)

Gene set: priapism
A peripheral vascular disease characterized by blood trapped in the penis that is unable to drain. (Human Disease Ontology, DOID_9286)
Link: http://www.informatics.jax.org/searches/Phat.cgi?id=MP:0003415
